Organism: Homo sapiens
Source: Rat Genome Database disease ontology annotations
Evidence codes: IAGP association of genotype and phenotype; ISS sequence or structural similarity

Genes annotated directly (1):
- SON (SON DNA and RNA binding protein): IAGP from ClinVar; IAGP from OMIM; IAGP from ClinVar PMID:25590979; 8 more

Disease: ZTTK syndrome
A syndrome characterized by delayed psychomotor development and intellectual disability that has material basis in heterozygous mutation in the SON gene on chromosome 21q22.
Identifier: DOID:0060953
Synonyms: SON-RELATED CONDITION; Zhu-Tokita-Takenouchi-Kim syndrome; ZTTK MULTIPLE CONGENITAL ANOMALIES-MENTAL RETARDATION SYNDROME; ZTTKS
Parent terms: is a autosomal dominant disease; is a intellectual disability; is a syndrome; is a Musculoskeletal Abnormalities; is a Multiple Abnormalities; is a Psychomotor Disorders
